Organism: Homo sapiens
Source: miEAA, miRWalk Pathways mature

microRNAs (8):
hsa-miR-106b-5p hsa-miR-26b-5p hsa-miR-1-3p hsa-miR-21-5p hsa-miR-23b-3p hsa-miR-155-5p hsa-miR-100-5p hsa-miR-1260b

microRNA set: WP311 Synthesis and Degradation of Ketone Bodies
